Phenotype: Prolonged prothrombin time
Species: Homo sapiens
Database: Human Phenotype Ontology gene annotations
Description: Increased time to coagulation in the prothrombin time test, which is a measure of the extrinsic pathway of coagulation. The results of the prothrombin time test are often expressed in terms of the International normalized ratio (INR), which is calculated as a ratio of the patient's prothrombin time (PT) to a control PT standardized for the potency of the thromboplastin reagent developed by the World Health Organization (WHO) using the formula: INR is equal to Patient PT divided by Control PT.
Identifier: HP:0008151
Synonyms: Increased INR; Increased international normalised ratio; Increased international normalized ratio; Low factor II activity; Prolonged PT; Reduced factor II activity
Parent terms: is a Abnormal prothrombin time

Genes with this phenotype in their diseases (53):
- ACAD9 (acyl-CoA dehydrogenase family member 9): Acyl-CoA dehydrogenase 9 deficiency (ORPHA:99901, frequent)
- ADK (adenosine kinase): adenosine kinase deficiency (OMIM:614300, 4/5)
- AHCY (adenosylhomocysteinase): S-adenosylhomocysteine hydrolase deficiency (ORPHA:88618, frequent)
- AKR1D1 (aldo-keto reductase family 1 member D1): Congenital bile acid synthesis defect type 2 (ORPHA:79303, frequent)
- ALG12 (ALG12 alpha-1,6-mannosyltransferase): ALG12-CDG (ORPHA:79324, frequent)
- AMACR (alpha-methylacyl-CoA racemase): congenital bile acid synthesis defect 4 (OMIM:214950, 1/1)
- ANO6 (anoctamin 6): Scott syndrome (ORPHA:806, frequent)
- CD46 (CD46 molecule): HELLP syndrome (ORPHA:244242, frequent)
- CFH (complement factor H): HELLP syndrome (ORPHA:244242, frequent)
- CFI (complement factor I): HELLP syndrome (ORPHA:244242, frequent)
- CLPB (ClpB family mitochondrial disaggregase): 3-methylglutaconic aciduria, type VIIB (OMIM:616271, 1/5)
- COG8 (component of oligomeric golgi complex 8): COG8-CDG (ORPHA:95428, occasional)
- CYP7B1 (cytochrome P450 family 7 subfamily B member 1): congenital bile acid synthesis defect 3 (OMIM:613812, 1/1)
- EFL1 (elongation factor like GTPase 1): Shwachman-Diamond syndrome 2 (OMIM:617941, 4/4)
- F10 (coagulation factor X): congenital factor X deficiency (OMIM:227600, 1/1); Congenital factor X deficiency (ORPHA:328, obligate)
- F2 (coagulation factor II, thrombin): congenital prothrombin deficiency (OMIM:613679); Congenital factor II deficiency (ORPHA:325, very frequent)
- F5 (coagulation factor V): congenital factor V deficiency (OMIM:227400)
- F7 (coagulation factor VII): Congenital factor VII deficiency (ORPHA:327, frequent)
- F8 (coagulation factor VIII): X-Linked Thrombophilia due to Factor VIII Defect (OMIM:301071, 2/7)
- FAH (fumarylacetoacetate hydrolase): tyrosinemia type I (OMIM:276700)
- GGCX (gamma-glutamyl carboxylase): vitamin K-dependent clotting factors, combined deficiency of, type 1 (OMIM:277450, 4/4); Hereditary combined deficiency of vitamin K-dependent clotting factors (ORPHA:98434, frequent); body skin hyperlaxity due to vitamin K-dependent coagulation factor deficiency (OMIM:610842, 5/5)
- GNE (glucosamine (UDP-N-acetyl)-2-epimerase/N-acetylmannosamine kinase): Sialuria (ORPHA:3166, very frequent)
- GPR35 (G protein-coupled receptor 35): Primary sclerosing cholangitis (ORPHA:171, occasional)
- HADH (hydroxyacyl-CoA dehydrogenase): Hyperinsulinism due to short chain 3-hydroxylacyl-CoA dehydrogenase deficiency (ORPHA:71212, occasional)
- HELLPAR (HELLP associated long non-coding RNA): HELLP syndrome (ORPHA:244242, frequent)
- HLA-DQA1 (major histocompatibility complex, class II, DQ alpha 1): celiac disease (OMIM:212750)
- HLA-DQB1 (major histocompatibility complex, class II, DQ beta 1): celiac disease (OMIM:212750)
- HMGCL (3-hydroxy-3-methylglutaryl-CoA lyase): 3-hydroxy-3-methylglutaric aciduria (ORPHA:20, frequent)
- LMAN1 (lectin, mannose binding 1): Combined deficiency of factor V and factor VIII (ORPHA:35909, very frequent)
- MCFD2 (multiple coagulation factor deficiency 2, ER cargo receptor complex subunit): Combined deficiency of factor V and factor VIII (ORPHA:35909, very frequent)
- MICOS13 (mitochondrial contact site and cristae organizing system subunit 13): combined oxidative phosphorylation deficiency 37 (OMIM:618329, 2/2)
- MPV17 (mitochondrial inner membrane protein MPV17): mitochondrial DNA depletion syndrome 6 (hepatocerebral type) (OMIM:256810, 13/15)
- MST1 (macrophage stimulating 1): Primary sclerosing cholangitis (ORPHA:171, occasional)
- MTTP (microsomal triglyceride transfer protein): Abetalipoproteinemia (ORPHA:14, occasional)
- NBAS (NBAS subunit of NRZ tethering complex): infantile liver failure syndrome 2 (OMIM:616483)
- NGLY1 (N-glycanase 1): Alacrimia-choreoathetosis-liver dysfunction syndrome (ORPHA:404454, occasional)
- NR1H4 (nuclear receptor subfamily 1 group H member 4): cholestasis, progressive familial intrahepatic, 5 (OMIM:617049, 4/4)
- OTC (ornithine transcarbamylase): ornithine carbamoyltransferase deficiency (OMIM:311250, 11/54)
- PET100 (PET100 cytochrome c oxidase chaperone): mitochondrial complex IV deficiency, nuclear type 12 (OMIM:619055, 1/1)
- PGM1 (phosphoglucomutase 1): PGM1-congenital disorder of glycosylation (OMIM:614921, 4/10)
- PMM2 (phosphomannomutase 2): PMM2-congenital disorder of glycosylation (OMIM:212065)
- PRF1 (perforin 1): familial hemophagocytic lymphohistiocytosis 2 (OMIM:603553)
- PSMB9 (proteasome 20S subunit beta 9): proteasome-associated autoinflammatory syndrome 6 (OMIM:620796, 1/1)
- RINT1 (RAD50 interactor 1): infantile liver failure syndrome 3 (OMIM:618641, 3/3)
- RNU6ATAC (RNA, U6atac small nuclear): Mendez-Johnson immunoneurologic syndrome (OMIM:621585, 1/1)
- SEMA4D (semaphorin 4D): Primary sclerosing cholangitis (ORPHA:171, occasional)
- SLC25A13 (solute carrier family 25 member 13): Neonatal intrahepatic cholestasis due to citrin deficiency (ORPHA:247598, very frequent)
- SLC30A10 (solute carrier family 30 member 10): Cirrhosis-dystonia-polycythemia-hypermanganesemia syndrome (ORPHA:309854, occasional)
- SLC37A4 (solute carrier family 37 member 4): congenital disorder of glycosylation, type IIw (OMIM:619525, 2/2)
- SOS2 (SOS Ras/Rho guanine nucleotide exchange factor 2): Noonan syndrome 9 (OMIM:616559, 2/2)
- TCF4 (transcription factor 4): Primary sclerosing cholangitis (ORPHA:171, occasional)
- TRMU (tRNA mitochondrial 2-thiouridylase): acute infantile liver failure due to synthesis defect of mtDNA-encoded proteins (OMIM:613070, 8/8)
- VKORC1 (vitamin K epoxide reductase complex subunit 1): Hereditary combined deficiency of vitamin K-dependent clotting factors (ORPHA:98434, frequent)

Genes in whose patients this phenotype was looked for and not seen (1):
- F9 (coagulation factor IX): hemophilia B (OMIM:306900, 0/31)
